Organism: Homo sapiens
Source: Rat Genome Database disease ontology annotations
Evidence codes: IEP expression pattern

Genes annotated directly (2):
- BCAN (brevican): treatment, IEP PMID:22186713
- L1CAM (L1 cell adhesion molecule): IEP PMID:22186713

Disease: Posthemorrhagic Hydrocephalus
Posthemorrhagic Hydrocephalus is an abnormal expansion of cavities (ventricles) within the brain that is caused by the accumulation of cerebrospinal fluid, secondary to hemorrhage into the ventricles or the subarachnoid space.
Identifier: DOID:9000115
Synonyms: PHH
Parent terms: is a hydrocephalus
